Reticular Erythrokeratoderma
Rattus norvegicus, Rat Genome Database disease ontology annotations

Identifier: DOID:9006224
Synonyms: Aarau disease; congenital reticular ichthyosiform erythroderma; CRIE; ichthyosis variegata micropinnae, alopecia universalis, congenital ichthyosis, and ectropion; ichthyosis with confetti; IWC
Parent terms: is a autosomal recessive congenital ichthyosis
Evidence codes: ISO sequence orthology

Genes annotated directly (2):
- Krt1 (keratin 1): ISO from ClinVar PMID:25774499
- Krt10 (keratin 10): ISO from OMIM; ISO from ClinVar PMID:25741868
